Organism: Homo sapiens
Source: Harmonizome dataset DisGeNET Gene-Disease Associations
Set type: disease
Association: gene-disease associations curated from genetic association studies
Measurement: genetic association by data aggregation from genome-wide association and other genetic association studies

Genes (8):
PIK3CG, PIK3CB, PIK3CD, AKT1, PIK3CA, CDKN2A, NDUFS4, TP53

Gene list: Penile Intraepithelial Neoplasia
Link: https://www.disgenet.org/browser/0/1/0/C0347180
